microRNA set: U5 snRNA binding (GO:0030623)
Species: Homo sapiens
Database: miEAA, GO Annotations indirect mature

microRNAs (94):
hsa-let-7b-5p, hsa-let-7c-5p, hsa-let-7e-5p, hsa-miR-1-3p, hsa-miR-103a-3p, hsa-miR-106a-5p, hsa-miR-107, hsa-miR-10a-5p, hsa-miR-10b-5p, hsa-miR-1178-3p, hsa-miR-122-5p, hsa-miR-1225-3p, hsa-miR-1233-3p, hsa-miR-1233-5p, hsa-miR-125b-2-3p, hsa-miR-1295b-5p, hsa-miR-1296-5p, hsa-miR-140-5p, hsa-miR-15a-5p, hsa-miR-15b-5p, hsa-miR-16-5p, hsa-miR-17-5p, hsa-miR-186-5p, hsa-miR-1912-3p, hsa-miR-193b-3p,
hsa-miR-195-5p, hsa-miR-196a-5p, hsa-miR-20a-5p, hsa-miR-212-5p, hsa-miR-214-3p, hsa-miR-218-5p, hsa-miR-25-3p, hsa-miR-27b-3p, hsa-miR-296-3p, hsa-miR-3148, hsa-miR-3154, hsa-miR-3183, hsa-miR-3189-3p, hsa-miR-324-5p, hsa-miR-338-3p, hsa-miR-361-5p, hsa-miR-3619-5p, hsa-miR-363-3p, hsa-miR-3688-3p, hsa-miR-373-3p, hsa-miR-375-3p, hsa-miR-381-3p, hsa-miR-3941, hsa-miR-409-3p, hsa-miR-424-5p,
hsa-miR-4268, hsa-miR-4300, hsa-miR-4313, hsa-miR-4457, hsa-miR-4481, hsa-miR-4530, hsa-miR-4643, hsa-miR-466, hsa-miR-4672, hsa-miR-4677-3p, hsa-miR-4679, hsa-miR-4694-3p, hsa-miR-4723-3p, hsa-miR-4745-5p, hsa-miR-4759, hsa-miR-4789-3p, hsa-miR-484, hsa-miR-497-5p, hsa-miR-500b-3p, hsa-miR-502-5p, hsa-miR-504-3p, hsa-miR-513b-5p, hsa-miR-532-3p, hsa-miR-5586-5p, hsa-miR-5591-5p,
hsa-miR-562, hsa-miR-6090, hsa-miR-6124, hsa-miR-615-3p, hsa-miR-627-3p, hsa-miR-6507-5p, hsa-miR-6514-5p, hsa-miR-6726-5p, hsa-miR-6769b-3p, hsa-miR-6778-5p, hsa-miR-6827-5p, hsa-miR-6831-3p, hsa-miR-6838-5p, hsa-miR-7111-3p, hsa-miR-761, hsa-miR-920, hsa-miR-92a-3p, hsa-miR-93-3p, hsa-miR-93-5p
